Organism: Danio rerio
Source: FishEnrichr library GO Molecular Function 2018
Set type: genes annotated to a Gene Ontology molecular function

Genes (9):
si:ch211-132b12, slc6a11a, slc6a11b, slc6a13, slc6a1a, slc6a1b, slc6a1l, slc6a22, zgc:158427

Gene list: gamma-aminobutyric acid:sodium symporter activity (GO:0005332)
